Phenotype: preweaning lethality, complete penetrance (part 4 of 5)
Species: Mus musculus
Database: Mouse Genome Informatics, Mammalian Phenotype annotations of single-gene genotypes
Description: death of all organisms of a given genotype in a population between fertilization and weaning age (Mus: approximately 3-4 weeks of age)
Identifier: MP:0011100
Synonyms: complete preweaning lethality
Parent terms: is a preweaning lethality
Child terms with annotated genes: prenatal lethality, complete penetrance (1928); lethality during fetal growth through weaning, complete penetrance (1342)
Further genes annotated only to more specific terms: 1886

Genes whose perturbation gives this phenotype, continued:
- Aldoa: Aldoa<tm1.1(KOMP)Wtsi>/Aldoa<tm1.1(KOMP)Wtsi>
- Xpot: Xpot<tm3b(EUCOMM)Hmgu>/Xpot<tm3b(EUCOMM)Hmgu>
- Tmed10: Tmed10<tm1.1(KOMP)Vlcg>/Tmed10<tm1.1(KOMP)Vlcg>
- Ddx42: Ddx42<tm1b(EUCOMM)Wtsi>/Ddx42<tm1b(EUCOMM)Wtsi>
- Timd6: Timd6<tm1b(KOMP)Wtsi>/Timd6<tm1b(KOMP)Wtsi>
- Pex19: Pex19<em1(IMPC)Bay>/Pex19<em1(IMPC)Bay>
- Dhodh: Dhodh<tm1b(EUCOMM)Wtsi>/Dhodh<tm1b(EUCOMM)Wtsi>
- Ptbp2: Ptbp2<em1(IMPC)Hmgu>/Ptbp2<em1(IMPC)Hmgu>
- Flvcr2 (feline leukemia virus subgroup C cellular receptor 2): Flvcr2<tm1a(EUCOMM)Hmgu>/Flvcr2<tm1a(EUCOMM)Hmgu>
- Slc17a6: Slc17a6<tm1b(EUCOMM)Hmgu>/Slc17a6<tm1b(EUCOMM)Hmgu>
- Crb1: Crb1<tm2Wij>/Crb1<tm2Wij> PMID:17234588
- Aatf: Aatf<em1(IMPC)J>/Aatf<em1(IMPC)J>
- Atr (ataxia telangiectasia and Rad3 related): Atr<tm1b(KOMP)Wtsi>/Atr<tm1b(KOMP)Wtsi>
- Tgif2: Tgif2<tm1b(EUCOMM)Wtsi>/Tgif2<tm1b(EUCOMM)Wtsi>
- Uros: Uros<tm1Rjde>/Uros<tm1Rjde> PMID:16532394; Uros<tm2Rjde>/Uros<tm2Rjde> PMID:16532394; Uros<tm4Rjde>/Uros<tm4Rjde> PMID:16532394
- l4Jus19: l4Jus19/l4Jus19
- Mars2: Mars2<tm1.1(KOMP)Vlcg>/Mars2<tm1.1(KOMP)Vlcg>
- Pkn2: Pkn2<tm1b(KOMP)Wtsi>/Pkn2<tm1b(KOMP)Wtsi>
- Arhgef7: Arhgef7<tm1a(EUCOMM)Wtsi>/Arhgef7<tm1a(EUCOMM)Wtsi>
- Ttc1: Ttc1<em1(IMPC)Mbp>/Ttc1<em1(IMPC)Mbp>
- Dynll1: Dynll1<tm1(KOMP)Wtsi>/Dynll1<tm1(KOMP)Wtsi>
- Eral1: Eral1<em1(IMPC)Bay>/Eral1<em1(IMPC)Bay>
- Ptpn23: Ptpn23<tm1b(EUCOMM)Hmgu>/Ptpn23<tm1b(EUCOMM)Hmgu>
- Cand1: Cand1<em1(IMPC)Mbp>/Cand1<em1(IMPC)Mbp>
- Ctbp1: Ctbp1<em1(IMPC)Bay>/Ctbp1<em1(IMPC)Bay>
- C1galt1: C1galt1<em1(IMPC)Hmgu>/C1galt1<em1(IMPC)Hmgu>
- l4Jus5: l4Jus5/l4Jus5 PMID:16466971
- Cabin1: Cabin1<em1(IMPC)Ccpcz>/Cabin1<em1(IMPC)Ccpcz>
- Atp1b3: Atp1b3<em1(IMPC)Bay>/Atp1b3<em1(IMPC)Bay>
- Tsfm: Tsfm<tm1a(EUCOMM)Wtsi>/Tsfm<tm1a(EUCOMM)Wtsi>
- Mob2: Mob2<tm1b(KOMP)Wtsi>/Mob2<tm1b(KOMP)Wtsi>
- Taf11: Taf11<tm1a(EUCOMM)Wtsi>/Taf11<tm1a(EUCOMM)Wtsi>
- Myh10: Myh10<em1(IMPC)J>/Myh10<em1(IMPC)J>
- t: t<6>/t<hr4>; t<hr4>/t<hr4>; t<6>/t<h57>; 1 more
- Wdr24: Wdr24<tm1b(KOMP)Mbp>/Wdr24<tm1b(KOMP)Mbp>
- Wdr74: Wdr74<em1(IMPC)J>/Wdr74<em1(IMPC)J>
- Arfgef1: Arfgef1<em1(IMPC)Hmgu>/Arfgef1<em1(IMPC)Hmgu>
- Rab10 (RAB10, member RAS oncogene family): Rab10<em1(IMPC)J>/Rab10<em1(IMPC)J>
- Epas1: Epas1<tm1b(EUCOMM)Hmgu>/Epas1<tm1b(EUCOMM)Hmgu>
- Trim71: Trim71<tm1.1(KOMP)Vlcg>/Trim71<tm1.1(KOMP)Vlcg>
- Adk: Adk<em1(IMPC)Ccpcz>/Adk<em1(IMPC)Ccpcz>
- Pdia6: Pdia6<tm1b(EUCOMM)Hmgu>/Pdia6<tm1b(EUCOMM)Hmgu>; Pdia6<em1Btlr>/Pdia6<em1Btlr> PMID:31985756
- Spi1: Spi1<tm2b(EUCOMM)Wtsi>/Spi1<tm2b(EUCOMM)Wtsi>
- Zc3h4: Zc3h4<em1(IMPC)Mbp>/Zc3h4<em1(IMPC)Mbp>
- Dolk: Dolk<tm1Lex>/Dolk<tm1Lex>; Dolk<em1(IMPC)J>/Dolk<em1(IMPC)J>
- Ppil1: Ppil1<em1(IMPC)Mbp>/Ppil1<em1(IMPC)Mbp>
- Pibf1: Pibf1<tm1.1(KOMP)Vlcg>/Pibf1<tm1.1(KOMP)Vlcg>
- Nploc4: Nploc4<tm1a(EUCOMM)Wtsi>/Nploc4<tm1a(EUCOMM)Wtsi>
- Rassf8 (Ras association (RalGDS/AF-6) domain family (N-terminal) member 8): Rassf8<tm1.1(KOMP)Vlcg>/Rassf8<tm1.1(KOMP)Vlcg>
- Arpc2: Arpc2<tm1a(EUCOMM)Wtsi>/Arpc2<tm1a(EUCOMM)Wtsi>
- Junb: Junb<tm1b(EUCOMM)Hmgu>/Junb<tm1b(EUCOMM)Hmgu>
- Brd2: Brd2<em1(IMPC)Wtsi>/Brd2<em1(IMPC)Wtsi>
- Ipo13: Ipo13<Gt(XS0873)Wtsi>/Ipo13<Gt(XS0873)Wtsi> PMID:27993670
- Mau2: Mau2<tm1b(KOMP)Wtsi>/Mau2<tm1b(KOMP)Wtsi>
- Ahcy: Ahcy<tm1b(EUCOMM)Hmgu>/Ahcy<tm1b(EUCOMM)Hmgu>
- Mtf1: Mtf1<tm1b(KOMP)Wtsi>/Mtf1<tm1b(KOMP)Wtsi>
- Ipo7: Ipo7<em1(IMPC)Mbp>/Ipo7<em1(IMPC)Mbp>
- Sacm1l: Sacm1l<tm1b(KOMP)Wtsi>/Sacm1l<tm1b(KOMP)Wtsi>
- Tsen54: Tsen54<em1(IMPC)J>/Tsen54<em1(IMPC)J>
- Ccdc137: Ccdc137<tm1a(KOMP)Wtsi>/Ccdc137<tm1a(KOMP)Wtsi>
- Tcerg1: Tcerg1<em1(IMPC)J>/Tcerg1<em1(IMPC)J>
- Ankmy2 (ankyrin repeat and MYND domain containing 2): Ankmy2<em1(IMPC)Bay>/Ankmy2<em1(IMPC)Bay>
- Eaf1: Eaf1<tm1b(EUCOMM)Wtsi>/Eaf1<tm1b(EUCOMM)Wtsi>
- Romo1 (reactive oxygen species modulator 1): Romo1<em1(IMPC)Kmpc>/Romo1<em1(IMPC)Kmpc>
- Pigo: Pigo<tm1b(EUCOMM)Wtsi>/Pigo<tm1b(EUCOMM)Wtsi>
- Lhx5: Lhx5<em1(IMPC)Ccpcz>/Lhx5<em1(IMPC)Ccpcz>
- Dhx15: Dhx15<em1(IMPC)Tcp>/Dhx15<em1(IMPC)Tcp>
- Rragc: Rragc<em1Efe>/Rragc<em1Efe> PMID:34260908
- Pcgf3: Pcgf3<em1(IMPC)Bay>/Pcgf3<em1(IMPC)Bay>
- Crb2: Crb2<tm1a(KOMP)Wtsi>/Crb2<tm1a(KOMP)Wtsi>
- l4Jus16: l4Jus16/l4Jus16 PMID:16466971
- Nutf2: Nutf2<tm1b(KOMP)Mbp>/Nutf2<tm1b(KOMP)Mbp>
- Ube2c: Ube2c<tm1.1(KOMP)Wtsi>/Ube2c<tm1.1(KOMP)Wtsi>
- Klhdc2: Klhdc2<tm1b(EUCOMM)Hmgu>/Klhdc2<tm1b(EUCOMM)Hmgu>
- Tbcb: Tbcb<em1(IMPC)Bay>/Tbcb<em1(IMPC)Bay>
- Usp14: Usp14<tm2b(EUCOMM)Wtsi>/Usp14<tm2b(EUCOMM)Wtsi>
- Trmt5: Trmt5<em1(IMPC)Bay>/Trmt5<em1(IMPC)Bay>
- Smarcb1: Smarcb1<tm1b(EUCOMM)Hmgu>/Smarcb1<tm1b(EUCOMM)Hmgu>
- Satb1: Satb1<tm1b(EUCOMM)Hmgu>/Satb1<tm1b(EUCOMM)Hmgu>
- Washc3: Washc3<tm1.1(KOMP)Vlcg>/Washc3<tm1.1(KOMP)Vlcg>
- Skic2: Skic2<tm2b(EUCOMM)Wtsi>/Skic2<tm2b(EUCOMM)Wtsi>
- Slk: Slk<em1(IMPC)Bay>/Slk<em1(IMPC)Bay>
- Cdc50a: Tmem30a<tm1a(KOMP)Wtsi>/Tmem30a<tm1a(KOMP)Wtsi>
- Ppp2r2a: Ppp2r2a<tm1b(KOMP)Wtsi>/Ppp2r2a<tm1b(KOMP)Wtsi>
- Rtn4ip1: Rtn4ip1<tm1.1(KOMP)Vlcg>/Rtn4ip1<tm1.1(KOMP)Vlcg>
- Map3k12: Map3k12<tm1b(EUCOMM)Hmgu>/Map3k12<tm1b(EUCOMM)Hmgu>
- Dcp2 (decapping mRNA 2): Dcp2<tm1b(KOMP)Wtsi>/Dcp2<tm1b(KOMP)Wtsi>
- Edar: Edar<dl>/Edar<dl>
- Nemf: Nemf<tm1b(EUCOMM)Hmgu>/Nemf<tm1b(EUCOMM)Hmgu>; Nemf<em8Cx>/Nemf<em8Cx> PMID:32934225
- E2f3: E2f3<tm1b(KOMP)Wtsi>/E2f3<tm1b(KOMP)Wtsi>
- Lmbrd1: Lmbrd1<tm1b(EUCOMM)Hmgu>/Lmbrd1<tm1b(EUCOMM)Hmgu>
- Hmox1: Hmox1<em1(IMPC)Mbp>/Hmox1<em1(IMPC)Mbp>
- Lin52: Lin52<em1(IMPC)J>/Lin52<em1(IMPC)J>
- Uqcrb (ubiquinol-cytochrome c reductase binding protein): Uqcrb<tm1b(EUCOMM)Wtsi>/Uqcrb<tm1b(EUCOMM)Wtsi>
- Edem3: Edem3<tm1b(EUCOMM)Hmgu>/Edem3<tm1b(EUCOMM)Hmgu>
- Emc8: Emc8<tm1b(EUCOMM)Hmgu>/Emc8<tm1b(EUCOMM)Hmgu>
- Rxylt1: Rxylt1<em1(IMPC)J>/Rxylt1<em1(IMPC)J>
- Ptprs (protein tyrosine phosphatase receptor type S): Ptprs<tm1b(KOMP)Mbp>/Ptprs<tm1b(KOMP)Mbp>
- Sdha: Sdha<tm2b(KOMP)Wtsi>/Sdha<tm2b(KOMP)Wtsi>
- Guk1: Guk1<em1(IMPC)J>/Guk1<em1(IMPC)J>
- Dph2: Dph2<tm2(EUCOMM)Wtsi>/Dph2<tm2(EUCOMM)Wtsi>
- Iac (iris anomaly with cataract): Iac/Iac PMID:7035547
- Kcna10 (potassium voltage-gated channel, shaker-related subfamily, member 10): Kcna10<em3(IMPC)Mbp>/Kcna10<em3(IMPC)Mbp>
- Supv3l1: Supv3l1<tm1a(EUCOMM)Wtsi>/Supv3l1<tm1a(EUCOMM)Wtsi>
- Foxo1: Foxo1<tm1.1Dac>/Foxo1<tm1.1Dac> PMID:22055502; Foxo1<tm1b(EUCOMM)Wtsi>/Foxo1<tm1b(EUCOMM)Wtsi>
- Ndufs7: Ndufs7<tm1b(EUCOMM)Hmgu>/Ndufs7<tm1b(EUCOMM)Hmgu>
- Atp8a2: Atp8a2<wl-2J>/Atp8a2<wl-2J>
- Nars2: Nars2<em1(IMPC)J>/Nars2<em1(IMPC)J>
- Ddc: Ddc<Gt(OST129277)Lex>/Ddc<Gt(OST129277)Lex>; Ddc<em1(IMPC)Hmgu>/Ddc<em1(IMPC)Hmgu>
- Vps26c: Vps26c<em1(IMPC)J>/Vps26c<em1(IMPC)J>
- Sae1: Sae1<em1(IMPC)J>/Sae1<em1(IMPC)J>
- Glrb: Glrb<spa-Alb>/Glrb<spa-Alb>; Glrb<em1(IMPC)Tcp>/Glrb<em1(IMPC)Tcp>
- Cox18 (cytochrome c oxidase assembly protein 18): Cox18<em1(IMPC)J>/Cox18<em1(IMPC)J>
- Firrm: Firrm<tm1b(EUCOMM)Hmgu>/Firrm<tm1b(EUCOMM)Hmgu>
- Rbpms: Rbpms<em1(IMPC)H>/Rbpms<em1(IMPC)H>
- Pigx: Pigx<em1(IMPC)Bay>/Pigx<em1(IMPC)Bay>
- Mirc13: Mirc13<tm1Wtsi>/Mirc13<tm1Wtsi>
- Kcna2: Kcna2<em1(IMPC)H>/Kcna2<em1(IMPC)H>
- Eif4h: Eif4h<tm1b(EUCOMM)Wtsi>/Eif4h<tm1b(EUCOMM)Wtsi>
- Ltap1: 4933434E20Rik<tm1a(EUCOMM)Wtsi>/4933434E20Rik<tm1a(EUCOMM)Wtsi>
- Nsf: Nsf<tm1b(KOMP)Mbp>/Nsf<tm1b(KOMP)Mbp>
- Lsm2: Lsm2<em1(IMPC)Bay>/Lsm2<em1(IMPC)Bay>
- Spint2: Spint2<em1(IMPC)Bay>/Spint2<em1(IMPC)Bay>
- Nelfa: Nelfa<em1(IMPC)Tcp>/Nelfa<em1(IMPC)Tcp>
- Dnajc17: Dnajc17<tm1b(EUCOMM)Hmgu>/Dnajc17<tm1b(EUCOMM)Hmgu>
- Pdcd7: Pdcd7<em1(IMPC)Mbp>/Pdcd7<em1(IMPC)Mbp>
- Ints9: Ints9<tm1b(KOMP)Wtsi>/Ints9<tm1b(KOMP)Wtsi>
- Rnf4: Rnf4<em1(IMPC)Ccpcz>/Rnf4<em1(IMPC)Ccpcz>
- Tppp3: Tppp3<em1(IMPC)Ccpcz>/Tppp3<em1(IMPC)Ccpcz>
- Cacna1c: Cacna1c<tm1Dgen>/Cacna1c<tm1Dgen>; Cacna1c<em1(IMPC)Mbp>/Cacna1c<em1(IMPC)Mbp>
- Timm22: Timm22<tm1b(KOMP)Wtsi>/Timm22<tm1b(KOMP)Wtsi>
- Mtif3: Mtif3<tm1b(EUCOMM)Wtsi>/Mtif3<tm1b(EUCOMM)Wtsi>
- Prrc2c: Prrc2c<em1(IMPC)J>/Prrc2c<em1(IMPC)J>
- Ube2n: Ube2n<em1(IMPC)Ccpcz>/Ube2n<em1(IMPC)Ccpcz>
- Poc1a: Poc1a<cha>/Poc1a<cha> PMID:15177549
- Phb1: Phb1<Gt(OST368818)Lex>/Phb1<Gt(OST368818)Lex>; Phb1<em1(IMPC)H>/Phb1<em1(IMPC)H>
- Epor: Epor<tm1.1Jtp>/Epor<tm1.1Jtp> PMID:11158582; Epor<tm1.3Jtp>/Epor<tm1.3Jtp> PMID:11158582
- Ap2b1 (adaptor-related protein complex 2, beta 1 subunit): Ap2b1<em1(IMPC)J>/Ap2b1<em1(IMPC)J>
- Trappc1 (trafficking protein particle complex 1): Trappc1<em1(IMPC)Mbp>/Trappc1<em1(IMPC)Mbp>
- Fancd2: Fancd2<em1(IMPC)Hmgu>/Fancd2<em1(IMPC)Hmgu>
- Chrnb1 (cholinergic receptor nicotinic beta 1 subunit): Chrnb1<em1(IMPC)Bay>/Chrnb1<em1(IMPC)Bay>
- Gpbp1: Gpbp1<tm1b(EUCOMM)Wtsi>/Gpbp1<tm1b(EUCOMM)Wtsi>
- Mrpl41: Mrpl41<em1(IMPC)Bay>/Mrpl41<em1(IMPC)Bay>
- Prdm10: Prdm10<tm1b(EUCOMM)Hmgu>/Prdm10<tm1b(EUCOMM)Hmgu>
- Eif3k: Eif3k<em1(IMPC)Hmgu>/Eif3k<em1(IMPC)Hmgu>
- Lefty1: Lefty1<tm1b(KOMP)Wtsi>/Lefty1<tm1b(KOMP)Wtsi>
- Ino80: Ino80<tm1a(EUCOMM)Hmgu>/Ino80<tm1a(EUCOMM)Hmgu>; Ino80<tm1.1Schg>/Ino80<tm1.1Schg> PMID:23979016
- Hdac3: Hdac3<tm1a(EUCOMM)Wtsi>/Hdac3<tm1a(EUCOMM)Wtsi>
- Shmt2 (serine hydroxymethyltransferase 2 (mitochondrial)): Shmt2<em1(IMPC)Bay>/Shmt2<em1(IMPC)Bay>
- Jun: Jun<em1(IMPC)Mbp>/Jun<em1(IMPC)Mbp>
- Edn2: Edn2<tm1b(KOMP)Mbp>/Edn2<tm1b(KOMP)Mbp>
- Foxj3: Foxj3<tm1b(EUCOMM)Wtsi>/Foxj3<tm1b(EUCOMM)Wtsi>
- Setdb1: Setdb1<tm1a(EUCOMM)Wtsi>/Setdb1<tm1a(EUCOMM)Wtsi>
- Arnt: Arnt<em1(IMPC)H>/Arnt<em1(IMPC)H>
- l4Jus8: l4Jus8/l4Jus8 PMID:16466971
- Scnn1b: Scnn1b<tm1b(EUCOMM)Hmgu>/Scnn1b<tm1b(EUCOMM)Hmgu>
- Atp6v1f: Atp6v1f<em1(IMPC)J>/Atp6v1f<em1(IMPC)J>
- Gch1: Gch1<em1(IMPC)H>/Gch1<em1(IMPC)H>
- Ola1: Ola1<em1(IMPC)Bay>/Ola1<em1(IMPC)Bay>
- Zdhhc16: Zdhhc16<tm1b(EUCOMM)Hmgu>/Zdhhc16<tm1b(EUCOMM)Hmgu>
- Smg1: Smg1<tm1b(EUCOMM)Hmgu>/Smg1<tm1b(EUCOMM)Hmgu>
- Otub1: Otub1<tm1b(EUCOMM)Hmgu>/Otub1<tm1b(EUCOMM)Hmgu>
- Apo: Apo/Apo
- Cyp4f39: Cyp4f39<em1(IMPC)J>/Cyp4f39<em1(IMPC)J>
- Mmachc (methylmalonic aciduria cblC type, with homocystinuria): Mmachc<tm1.1(NCOM)Mfgc>/Mmachc<tm1.1(NCOM)Mfgc>
- Dll4: Dll4<tm1Grid>/Dll4<+> PMID:15466160
- Dctn4: Dctn4<em1(IMPC)Wtsi>/Dctn4<em1(IMPC)Wtsi>
- Syk: Syk<tm1b(EUCOMM)Hmgu>/Syk<tm1b(EUCOMM)Hmgu>
- Atp2a1: Atp2a1<tm1b(EUCOMM)Hmgu>/Atp2a1<tm1b(EUCOMM)Hmgu>
- Mgat1: Mgat1<tm1b(EUCOMM)Hmgu>/Mgat1<tm1b(EUCOMM)Hmgu>
- Anapc1: Anapc1<em1(IMPC)J>/Anapc1<em1(IMPC)J>
- Birc6 (baculoviral IAP repeat-containing 6): Birc6<em1(IMPC)Ccpcz>/Birc6<em1(IMPC)Ccpcz>
- Slc35d1: Slc35d1<tm2b(EUCOMM)Hmgu>/Slc35d1<tm2b(EUCOMM)Hmgu>
- Morc2a: Morc2a<em1(IMPC)Wtsi>/Morc2a<em1(IMPC)Wtsi>; Morc2a<tm1b(KOMP)Wtsi>/Morc2a<tm1b(KOMP)Wtsi>
- Inpp5e: Inpp5e<tm1.1(KOMP)Vlcg>/Inpp5e<tm1.1(KOMP)Vlcg>
- Wee1: Wee1<tm1b(EUCOMM)Wtsi>/Wee1<tm1b(EUCOMM)Wtsi>
- Cyp2c38: Cyp2c38<em1(IMPC)Bay>/Cyp2c38<em1(IMPC)Bay>
- Ppp1r35: Ppp1r35<tm1.1(KOMP)Vlcg>/Ppp1r35<tm1.1(KOMP)Vlcg>
- Gbf1: Gbf1<tm1a(KOMP)Wtsi>/Gbf1<tm1a(KOMP)Wtsi>
- Tm9sf2: Tm9sf2<em1(IMPC)Tcp>/Tm9sf2<em1(IMPC)Tcp>
- Dnah5: Dnah5<tm1b(KOMP)Wtsi>/Dnah5<tm1b(KOMP)Wtsi>
- Elp6: Elp6<em1(IMPC)J>/Elp6<em1(IMPC)J>
- Dnajc9: Dnajc9<tm1.1(KOMP)Vlcg>/Dnajc9<tm1.1(KOMP)Vlcg>
- Ighmbp2: Ighmbp2<em1(IMPC)Tcp>/Ighmbp2<em1(IMPC)Tcp>
- Bmp10: Bmp10<tm3b(EUCOMM)Hmgu>/Bmp10<tm3b(EUCOMM)Hmgu>
- Qrsl1: Qrsl1<em1(IMPC)J>/Qrsl1<em1(IMPC)J>
- Tm2d1: Tm2d1<em1(IMPC)Bay>/Tm2d1<em1(IMPC)Bay>
- Arpc1a: Arpc1a<em1(IMPC)J>/Arpc1a<em1(IMPC)J>
- Col4a2: Col4a2<em1(IMPC)Wtsi>/Col4a2<em1(IMPC)Wtsi>
- Irx1: Irx1<tm1.1(KOMP)Vlcg>/Irx1<tm1.1(KOMP)Vlcg>
- Zfp260: Zfp260<tm1b(NCOM)Mfgc>/Zfp260<tm1b(NCOM)Mfgc>
- Ash2l: Ash2l<tm1b(EUCOMM)Wtsi>/Ash2l<tm1b(EUCOMM)Wtsi>
- Cep55: Cep55<em1(IMPC)Tcp>/Cep55<em1(IMPC)Tcp>
- Fndc3b: Fndc3b<tm1.1(KOMP)Vlcg>/Fndc3b<tm1.1(KOMP)Vlcg>
- Got1: Got1<tm1b(EUCOMM)Hmgu>/Got1<tm1b(EUCOMM)Hmgu>
- Pfdn1 (prefoldin 1): Pfdn1<em1(IMPC)J>/Pfdn1<em1(IMPC)J>
- Dzip1l: Dzip1l<em1(IMPC)J>/Dzip1l<em1(IMPC)J>
- Cpd: Cpd<em1(IMPC)J>/Cpd<em1(IMPC)J>
- Patl1: Patl1<tm1b(EUCOMM)Wtsi>/Patl1<tm1b(EUCOMM)Wtsi>
- Stx4a: Stx4a<Gt(OST177143)Lex>/Stx4a<Gt(OST177143)Lex>
- Hdac1 (histone deacetylase 1): Hdac1<tm1b(EUCOMM)Wtsi>/Hdac1<tm1b(EUCOMM)Wtsi>
- Lamtor3: Lamtor3<em1(IMPC)Hmgu>/Lamtor3<em1(IMPC)Hmgu>
- Rfc1: Rfc1<tm1b(KOMP)Mbp>/Rfc1<tm1b(KOMP)Mbp>
- Gdf11: Gdf11<tm2b(EUCOMM)Hmgu>/Gdf11<tm2b(EUCOMM)Hmgu>
- Brd9 (bromodomain containing 9): Brd9<em1(IMPC)Tcp>/Brd9<em1(IMPC)Tcp>
- Med23: Med23<em1(IMPC)Wtsi>/Med23<em1(IMPC)Wtsi>
- Ccdc186: Ccdc186<em1(IMPC)Mbp>/Ccdc186<em1(IMPC)Mbp>
- Vps54: Vps54<em1(IMPC)Bay>/Vps54<em1(IMPC)Bay>
- 4930444P10Rik: 4930444P10Rik<em1(IMPC)Tcp>/4930444P10Rik<em1(IMPC)Tcp>
- Cat4: Cat4<Apcat1-2>/Cat4<Apcat1-2> PMID:7035547; Cat4<Apcat1-3>/Cat4<Apcat1-3> PMID:3209064; Cat4<Apcat1-4>/Cat4<Apcat1-4> PMID:1511869
- Rab35: Rab35<tm1b(EUCOMM)Hmgu>/Rab35<tm1b(EUCOMM)Hmgu>
- Rwdd3 (RWD domain containing 3): Rwdd3<tm1b(KOMP)Wtsi>/Rwdd3<tm1b(KOMP)Wtsi>
- Dhx29: Dhx29<tm1.1(KOMP)Vlcg>/Dhx29<tm1.1(KOMP)Vlcg>
- Med1 (mediator complex subunit 1): Med1<tm3b(EUCOMM)Wtsi>/Med1<tm3b(EUCOMM)Wtsi>
- Mak16 (MAK16 homolog): Mak16<em1(IMPC)J>/Mak16<em1(IMPC)J>
- Ddx47: Ddx47<em1(IMPC)Bay>/Ddx47<em1(IMPC)Bay>
- Stk11ip: Stk11ip<em1(IMPC)J>/Stk11ip<em1(IMPC)J>
- Pmpca: Pmpca<em1(IMPC)J>/Pmpca<em1(IMPC)J>
- Pop4: Pop4<tm1a(EUCOMM)Wtsi>/Pop4<tm1a(EUCOMM)Wtsi>
- Fgfr1op2: Fgfr1op2<em1(IMPC)Mbp>/Fgfr1op2<em1(IMPC)Mbp>
- Aff4: Aff4<em1(IMPC)Mbp>/Aff4<em1(IMPC)Mbp>
- Mthfd2: Mthfd2<tm1b(EUCOMM)Wtsi>/Mthfd2<tm1b(EUCOMM)Wtsi>
- Acvr1: Acvr1<tm1.1(KOMP)Vlcg>/Acvr1<tm1.1(KOMP)Vlcg>
- Cdan1: Cdan1<tm1b(KOMP)Wtsi>/Cdan1<tm1b(KOMP)Wtsi>
- Bicra: Bicra<em1(IMPC)J>/Bicra<em1(IMPC)J>
- Fbxo11: Fbxo11<tm2b(EUCOMM)Wtsi>/Fbxo11<tm2b(EUCOMM)Wtsi>
- Drd1: Drd1<tm2.2Stl>/Drd1<tm2.2Stl> PMID:24843151
- Scn3a: Scn3a<Gt(OST52130)Lex>/Scn3a<Gt(OST52130)Lex>
- Ndufb8: Ndufb8<tm1a(EUCOMM)Wtsi>/Ndufb8<tm1a(EUCOMM)Wtsi>
- Cad: Cad<em1(IMPC)Mbp>/Cad<em1(IMPC)Mbp>
- Med10: Med10<em1(IMPC)J>/Med10<em1(IMPC)J>
- Nrp1: Nrp1<tm1b(EUCOMM)Hmgu>/Nrp1<tm1b(EUCOMM)Hmgu>
- Fbxw16: Fbxw16<em1(IMPC)Ccpcz>/Fbxw16<em1(IMPC)Ccpcz>
- Nup62 (nucleoporin 62): Nup62<tm1b(KOMP)Wtsi>/Nup62<tm1b(KOMP)Wtsi>
- Ndel1: Ndel1<tm1b(KOMP)Wtsi>/Ndel1<tm1b(KOMP)Wtsi>
- l11Jus53: l11Jus53/l11Jus53 PMID:16466971
- Cep97: Cep97<tm1.1(KOMP)Vlcg>/Cep97<tm1.1(KOMP)Vlcg>
- Btf3: Btf3<em1(IMPC)Tcp>/Btf3<em1(IMPC)Tcp>
- Synj1: Synj1<tm1b(EUCOMM)Wtsi>/Synj1<tm1b(EUCOMM)Wtsi>
- Hhat: Hhat<em1(IMPC)Ccpcz>/Hhat<em1(IMPC)Ccpcz>
- Gfm2: Gfm2<em1(IMPC)Mbp>/Gfm2<em1(IMPC)Mbp>
- Ndc80: Ndc80<em1(IMPC)J>/Ndc80<em1(IMPC)J>
- Taf1a: Taf1a<em1(IMPC)Bay>/Taf1a<em1(IMPC)Bay>
- Toe1: Toe1<tm1.1(KOMP)Vlcg>/Toe1<tm1.1(KOMP)Vlcg>
- Hikeshi: Hikeshi<1R>/Hikeshi<1R> PMID:10224267; Hikeshi<em1(IMPC)Rbrc>/Hikeshi<em1(IMPC)Rbrc>
- Slc25a39: Slc25a39<em1(IMPC)Bay>/Slc25a39<em1(IMPC)Bay>
- Nelfe: Nelfe<tm1a(EUCOMM)Wtsi>/Nelfe<tm1a(EUCOMM)Wtsi>
- Cyp21a1: Cyp21a1<em1(IMPC)Tcp>/Cyp21a1<em1(IMPC)Tcp>
- Tomm7: Tomm7<em1Yihc>/Tomm7<em1Yihc> PMID:30354240
- Hapln1: Hapln1<tm1.1(KOMP)Mbp>/Hapln1<tm1.1(KOMP)Mbp>
- Dhx8: Dhx8<em1(IMPC)Mbp>/Dhx8<em1(IMPC)Mbp>
- Coa8: Coa8<em1(IMPC)Bay>/Coa8<em1(IMPC)Bay>
- Egfr: Egfr<Wa5>/Egfr<Wa5> PMID:11929848
- Ift25: Ift25<tm1a(EUCOMM)Wtsi>/Ift25<tm1a(EUCOMM)Wtsi>
- Csnk1d: Csnk1d<tm1.1Drw>/Csnk1d<tm1.1Drw> PMID:19414593
- Trp53: Trp53<tm8Xu>/Trp53<tm8Xu> PMID:20818388
- B3galnt2: B3galnt2<em1(IMPC)J>/B3galnt2<em1(IMPC)J>
- Patz1: Patz1<tm1.1(KOMP)Vlcg>/Patz1<tm1.1(KOMP)Vlcg>
- Taf1c: Taf1c<em1(IMPC)Bay>/Taf1c<em1(IMPC)Bay>
- Fdxr: Fdxr<em1(IMPC)Bay>/Fdxr<em1(IMPC)Bay>
- Mir320: Mir320<tm1Wtsi>/Mir320<tm1Wtsi>
- Hlcs: Hlcs<em1(IMPC)J>/Hlcs<em1(IMPC)J>
- Zc3h11a: Zc3h11a<em1(IMPC)Mbp>/Zc3h11a<em1(IMPC)Mbp>
- Egln1: Egln1<tm1.2Brei>/Egln1<tm1.2Brei> PMID:21270129
- Snx25: Snx25<tm1b(KOMP)Wtsi>/Snx25<tm1b(KOMP)Wtsi>
- Atp1a1: Atp1a1<tm1Ling>/Atp1a1<tm1Ling> PMID:10360172; Atp1a1<Gt(OST31117)Lex>/Atp1a1<Gt(OST31117)Lex>; Atp1a1<em1(IMPC)Ccpcz>/Atp1a1<em1(IMPC)Ccpcz>
- Zfp423: Zfp423<em1(IMPC)J>/Zfp423<em1(IMPC)J>
- Ddost: Ddost<tm1.1(KOMP)Vlcg>/Ddost<tm1.1(KOMP)Vlcg>
- Clptm1: Clptm1<em1(IMPC)Tcp>/Clptm1<em1(IMPC)Tcp>
- Ddx41: Ddx41<tm1b(KOMP)Wtsi>/Ddx41<tm1b(KOMP)Wtsi>
- Tulp4: Tulp4<em1(IMPC)Mbp>/Tulp4<em1(IMPC)Mbp>
- Ubr4: Ubr4<tm1b(EUCOMM)Hmgu>/Ubr4<tm1b(EUCOMM)Hmgu>
- Ezr: Ezr<tm2a(EUCOMM)Wtsi>/Ezr<tm2a(EUCOMM)Wtsi>
- Trps1: Trps1<em1(IMPC)Wtsi>/Trps1<em1(IMPC)Wtsi>
- Abca3: Abca3<tm1b(EUCOMM)Hmgu>/Abca3<tm1b(EUCOMM)Hmgu>
- Mfn2: Mfn2<tm1b(EUCOMM)Wtsi>/Mfn2<tm1b(EUCOMM)Wtsi>
- Ift172: Ift172<tm2b(EUCOMM)Hmgu>/Ift172<tm2b(EUCOMM)Hmgu>
- Pes1: Pes1<tm1b(EUCOMM)Wtsi>/Pes1<tm1b(EUCOMM)Wtsi>
- Nabp2: Nabp2<tm1b(KOMP)Wtsi>/Nabp2<tm1b(KOMP)Wtsi>
- Sash1: Sash1<em1(IMPC)Bay>/Sash1<em1(IMPC)Bay>
- Ncbp2: Ncbp2<em1(IMPC)J>/Ncbp2<em1(IMPC)J>
- Pcsk5: Pcsk5<tm1b(KOMP)Mbp>/Pcsk5<tm1b(KOMP)Mbp>
- Cct3: Cct3<em1(IMPC)Tcp>/Cct3<em1(IMPC)Tcp>
- Podxl: Podxl<em1(IMPC)H>/Podxl<em1(IMPC)H>
- Slc36a1 (solute carrier family 36 (proton/amino acid symporter), member 1): Slc36a1<em1(IMPC)Tcp>/Slc36a1<em1(IMPC)Tcp>
- Sugt1: Sugt1<tm1b(KOMP)Wtsi>/Sugt1<tm1b(KOMP)Wtsi>
- 1700003F12Rik: 1700003F12Rik<tm1.1(KOMP)Vlcg>/1700003F12Rik<tm1.1(KOMP)Vlcg>
- Npat: Npat<tm1b(EUCOMM)Wtsi>/Npat<tm1b(EUCOMM)Wtsi>
- Pole3: Pole3<em1(IMPC)J>/Pole3<em1(IMPC)J>
- Dcps: Dcps<tm1b(EUCOMM)Hmgu>/Dcps<tm1b(EUCOMM)Hmgu>
- Ubxn7 (UBX domain protein 7): Ubxn7<tm1b(EUCOMM)Wtsi>/Ubxn7<tm1b(EUCOMM)Wtsi>
- Nifk: Nifk<em1(IMPC)Mbp>/Nifk<em1(IMPC)Mbp>
- Gbx2: Gbx2<tm1.1Mrt>/Gbx2<tm1.2Alj> PMID:12367504
- Tatdn2: Tatdn2<tm1b(EUCOMM)Hmgu>/Tatdn2<tm1b(EUCOMM)Hmgu>
- Hars2: Hars2<em1(IMPC)J>/Hars2<em1(IMPC)J>
- Rad1: Rad1<tm1b(KOMP)Wtsi>/Rad1<tm1b(KOMP)Wtsi>
- Wwc2: Wwc2<em1(IMPC)Bay>/Wwc2<em1(IMPC)Bay>
- Slc6a9: Slc6a9<tm1Dgen>/Slc6a9<tm1Dgen>
- Bcl9: Bcl9<em1(IMPC)Bay>/Bcl9<em1(IMPC)Bay>
- Wdr1: Wdr1<tm1b(EUCOMM)Hmgu>/Wdr1<tm1b(EUCOMM)Hmgu>
- Rpa1: Rpa1<tm1b(KOMP)Wtsi>/Rpa1<tm1b(KOMP)Wtsi>
- Sox18 (SRY (sex determining region Y)-box 18): Sox18<Ra-Op>/Sox18<Ra-Op>
- Elp1: Elp1<tm1a(KOMP)Wtsi>/Elp1<tm1a(KOMP)Wtsi>
- Uqcc3: Uqcc3<em1(IMPC)Bay>/Uqcc3<em1(IMPC)Bay>
- Kctd5: Kctd5<em1(IMPC)J>/Kctd5<em1(IMPC)J>
- Eif1ad: Eif1ad<tm1b(EUCOMM)Hmgu>/Eif1ad<tm1b(EUCOMM)Hmgu>
- Furin: Furin<tm1b(EUCOMM)Wtsi>/Furin<tm1b(EUCOMM)Wtsi>
- Ctu1: Ctu1<em1(IMPC)J>/Ctu1<em1(IMPC)J>
- Clasp1: Clasp1<em1(IMPC)Mbp>/Clasp1<em1(IMPC)Mbp>
- G3bp2 (G3BP stress granule assembly factor 2): G3bp2<tm1a(EUCOMM)Wtsi>/G3bp2<tm1a(EUCOMM)Wtsi>
- Chka: Chka<tm2a(KOMP)Wtsi>/Chka<tm2a(KOMP)Wtsi>
- Rybp: Rybp<em1(IMPC)Bay>/Rybp<em1(IMPC)Bay>
- Chp1: Chp1<em1(IMPC)Tcp>/Chp1<em1(IMPC)Tcp>
- Runx3: Runx3<tm1b(KOMP)Wtsi>/Runx3<tm1b(KOMP)Wtsi>
- Tprkb: Tprkb<em1(IMPC)Bay>/Tprkb<em1(IMPC)Bay>
- Dbf4: Dbf4<tm1b(KOMP)Wtsi>/Dbf4<tm1b(KOMP)Wtsi>
- Casc3: Casc3<tm1.1(KOMP)Vlcg>/Casc3<tm1.1(KOMP)Vlcg>
- Znhit6: Znhit6<em1(IMPC)Mbp>/Znhit6<em1(IMPC)Mbp>
- Fadd: Fadd<tm1e.1(KOMP)Wtsi>/Fadd<tm1e.1(KOMP)Wtsi>
- Arid1b: Arid1b<em1(IMPC)Tcp>/Arid1b<em1(IMPC)Tcp>
- Cyb5r3: Cyb5r3<tm1b(KOMP)Wtsi>/Cyb5r3<tm1b(KOMP)Wtsi>
- Ppie: Ppie<em1(IMPC)Tcp>/Ppie<em1(IMPC)Tcp>
- Ctbp2: Ctbp2<em1(IMPC)Bay>/Ctbp2<em1(IMPC)Bay>
- Myrf: Myrf<em1(IMPC)Bay>/Myrf<em1(IMPC)Bay>
- Vps36: Vps36<em1(IMPC)J>/Vps36<em1(IMPC)J>
- Stt3b: Stt3b<em1(IMPC)J>/Stt3b<em1(IMPC)J>
- Ranbp1: Ranbp1<tm1b(KOMP)Wtsi>/Ranbp1<tm1b(KOMP)Wtsi>
- Haus4 (HAUS augmin-like complex, subunit 4): Haus4<em1(IMPC)J>/Haus4<em1(IMPC)J>
- Naa38: Naa38<em1(IMPC)Ccpcz>/Naa38<em1(IMPC)Ccpcz>
- Krt8: Krt8<tm1b(EUCOMM)Hmgu>/Krt8<tm1b(EUCOMM)Hmgu>
- Sec24b: Sec24b<em1(IMPC)Tcp>/Sec24b<em1(IMPC)Tcp>
- Dpm1: Dpm1<tm1b(KOMP)Wtsi>/Dpm1<tm1b(KOMP)Wtsi>
- Idc: Idc/Idc PMID:7035547
- Rnasek: Rnasek<tm1b(EUCOMM)Wtsi>/Rnasek<tm1b(EUCOMM)Wtsi>
- Shroom3: Shroom3<em1(IMPC)Bay>/Shroom3<em1(IMPC)Bay>
- Gps1: Gps1<tm1b(KOMP)Wtsi>/Gps1<tm1b(KOMP)Wtsi>
- Wdr91: Wdr91<em1(IMPC)J>/Wdr91<em1(IMPC)J>
- Mrpl51: Mrpl51<tm1.1(KOMP)Vlcg>/Mrpl51<tm1.1(KOMP)Vlcg>
- Sptlc1: Sptlc1<em1(IMPC)Bay>/Sptlc1<em1(IMPC)Bay>
- Cmas: Cmas<em1(IMPC)Hmgu>/Cmas<em1(IMPC)Hmgu>
- Telo2: Telo2<em1(IMPC)J>/Telo2<em1(IMPC)J>
- Rfc2: Rfc2<em1(IMPC)J>/Rfc2<em1(IMPC)J>
- Pfas: Pfas<em1(IMPC)J>/Pfas<em1(IMPC)J>
- Slc26a2: Slc26a2<em1(IMPC)Bay>/Slc26a2<em1(IMPC)Bay>
- Mir143: Mir143<tm1Wtsi>/Mir143<tm1Wtsi>
- Secisbp2 (SECIS binding protein 2): Secisbp2<tm1a(EUCOMM)Wtsi>/Secisbp2<tm1a(EUCOMM)Wtsi> PMID:24274065; Secisbp2<tm1d(EUCOMM)Wtsi>/Secisbp2<tm1d(EUCOMM)Wtsi> PMID:24274065
- Rest: Rest<tm2b(EUCOMM)Wtsi>/Rest<tm2b(EUCOMM)Wtsi>
- Vps37a: Vps37a<em1(IMPC)Tcp>/Vps37a<em1(IMPC)Tcp>
- Cherp: Cherp<em1(IMPC)J>/Cherp<em1(IMPC)J>
- Wipi2: Wipi2<em1(IMPC)Bay>/Wipi2<em1(IMPC)Bay>
- Cox19 (cytochrome c oxidase assembly protein 19): Cox19<tm1b(EUCOMM)Hmgu>/Cox19<tm1b(EUCOMM)Hmgu>
- Mcu (mitochondrial calcium uniporter): Mcu<tm1b(EUCOMM)Hmgu>/Mcu<tm1b(EUCOMM)Hmgu>
- Ik (IK cytokine): Ik<em2(IMPC)Kmpc>/Ik<em2(IMPC)Kmpc>
- Dhx38: Dhx38<em1(IMPC)J>/Dhx38<em1(IMPC)J>
- l1Rk4: l1Rk4/l1Rk4 PMID:2392122
- Flii: Flii<tm1b(KOMP)Mbp>/Flii<tm1b(KOMP)Mbp>
- Isl1: Isl1<tm1.2Whk>/Isl1<tm1.2Whk> PMID:18460603
- Zfp536: Zfp536<tm1.1(KOMP)Wtsi>/Zfp536<tm1.1(KOMP)Wtsi>
- Zfp750: Zfp750<em1(IMPC)J>/Zfp750<em1(IMPC)J>
- Atp6v1d: Atp6v1d<tm1b(EUCOMM)Hmgu>/Atp6v1d<tm1b(EUCOMM)Hmgu>
- Actr6: Actr6<tm1a(EUCOMM)Wtsi>/Actr6<tm1a(EUCOMM)Wtsi>
- Abca12: Abca12<tm1Lex>/Abca12<tm1Lex>; Abca12<em1(IMPC)J>/Abca12<em1(IMPC)J>
- Dyrk1b: Dyrk1b<tm1b(EUCOMM)Wtsi>/Dyrk1b<tm1b(EUCOMM)Wtsi>
- Atl2: Atl2<tm2b(EUCOMM)Hmgu>/Atl2<tm2b(EUCOMM)Hmgu>
- Atp5po: Atp5po<tm1.1(KOMP)Vlcg>/Atp5po<tm1.1(KOMP)Vlcg>
- Gle1: Gle1<tm1a(EUCOMM)Wtsi>/Gle1<tm1a(EUCOMM)Wtsi>
- Ints7: Ints7<em1(IMPC)J>/Ints7<em1(IMPC)J>
- Tardbp: Tardbp<tm1b(EUCOMM)Wtsi>/Tardbp<tm1b(EUCOMM)Wtsi>
- Faf2: Faf2<em1(IMPC)Mbp>/Faf2<em1(IMPC)Mbp>
- Mrps21: Mrps21<tm1e(EUCOMM)Wtsi>/Mrps21<tm1e(EUCOMM)Wtsi>
- Cenpl: Cenpl<tm1b(EUCOMM)Wtsi>/Cenpl<tm1b(EUCOMM)Wtsi>
- Stxbp5: Stxbp5<em1(IMPC)Hmgu>/Stxbp5<em1(IMPC)Hmgu>
- Bckdhb: Bckdhb<em1(IMPC)J>/Bckdhb<em1(IMPC)J>
- Rala (Ras like proto-oncogene A): Rala<tm1.1Cjm>/Rala<tm1.1Cjm> PMID:23063435
- Gid8: Gid8<em1(IMPC)J>/Gid8<em1(IMPC)J>
- Dmxl2: Dmxl2<tm1a(EUCOMM)Wtsi>/Dmxl2<tm1a(EUCOMM)Wtsi>
- Rufy3: Rufy3<tm1b(EUCOMM)Hmgu>/Rufy3<tm1b(EUCOMM)Hmgu>
- Emg1: Emg1<tm1.1(KOMP)Wtsi>/Emg1<tm1.1(KOMP)Wtsi>
- Cdc45: Cdc45<em1(IMPC)Bay>/Cdc45<em1(IMPC)Bay>
- C2cd3: C2cd3<em1(IMPC)Tcp>/C2cd3<em1(IMPC)Tcp>
- Elof1: Elof1<tm1.1(KOMP)Vlcg>/Elof1<tm1.1(KOMP)Vlcg>
- Rps19bp1: Rps19bp1<tm1.1(KOMP)Wtsi>/Rps19bp1<tm1.1(KOMP)Wtsi>
- Yars1: Yars1<tm1b(KOMP)Wtsi>/Yars1<tm1b(KOMP)Wtsi>
- Fzd2: Fzd2<tm1.1(KOMP)Vlcg>/Fzd2<tm1.1(KOMP)Vlcg>
- Slc25a3: Slc25a3<tm1b(EUCOMM)Wtsi>/Slc25a3<tm1b(EUCOMM)Wtsi>
- Kif28: Kif28<em1(IMPC)Hmgu>/Kif28<em1(IMPC)Hmgu>
- Fgf10 (fibroblast growth factor 10): Fgf10<tm1b(EUCOMM)Wtsi>/Fgf10<tm1b(EUCOMM)Wtsi>
- Med19: Med19<tm1a(EUCOMM)Wtsi>/Med19<tm1a(EUCOMM)Wtsi>
- Traf2: Traf2<tm1a(EUCOMM)Wtsi>/Traf2<tm1a(EUCOMM)Wtsi>
- Cplane1: Cplane1<em1(IMPC)Tcp>/Cplane1<em1(IMPC)Tcp>
- l11Jus59: l11Jus59/l11Jus59 PMID:16466971
- Med22: Med22<tm1a(EUCOMM)Wtsi>/Med22<tm1a(EUCOMM)Wtsi>
- Zmym4 (zinc finger, MYM-type 4): Zmym4<em1(IMPC)Wtsi>/Zmym4<em1(IMPC)Wtsi> PMID:32492392
- Ntrk1: Ntrk1<tm1b(EUCOMM)Wtsi>/Ntrk1<tm1b(EUCOMM)Wtsi>
- Chrnd (cholinergic receptor, nicotinic, delta polypeptide): Chrnd<em1(IMPC)Mbp>/Chrnd<em1(IMPC)Mbp>
- Srsf11: Srsf11<tm1b(EUCOMM)Wtsi>/Srsf11<tm1b(EUCOMM)Wtsi>
- Sec24c: Sec24c<tm1a(EUCOMM)Wtsi>/Sec24c<tm1a(EUCOMM)Wtsi> PMID:24876386
- Timm50: Timm50<tm1b(EUCOMM)Wtsi>/Timm50<tm1b(EUCOMM)Wtsi>
- Amt: Amt<em1(IMPC)Tcp>/Amt<em1(IMPC)Tcp>
- Gtf3c1: Gtf3c1<em1(IMPC)Bay>/Gtf3c1<em1(IMPC)Bay>
- Vps53: Vps53<tm1a(KOMP)Wtsi>/Vps53<tm1a(KOMP)Wtsi>
- Ncor2: Ncor2<em1(IMPC)Mbp>/Ncor2<em1(IMPC)Mbp>
- Mettl14 (methyltransferase 14, N6-adenosine-methyltransferase subunit): Mettl14<em1(IMPC)Tcp>/Mettl14<em1(IMPC)Tcp>
- Psenen: Psenen<tm1Lex>/Psenen<tm1Lex>
- Spns1: Spns1<Gt(OST214133)Lex>/Spns1<Gt(OST214133)Lex>
- Ctnnbl1: Ctnnbl1<Gt(AX0016)Wtsi>/Ctnnbl1<Gt(AX0016)Wtsi> PMID:23343763
- Ank1: Ank1<M1Wlst>/Ank1<M1Wlst> PMID:21193012
- Cript (cysteine-rich PDZ-binding protein): Cript<tm1.1(KOMP)Vlcg>/Cript<tm1.1(KOMP)Vlcg>
- Chordc1: Chordc1<em1(IMPC)Mbp>/Chordc1<em1(IMPC)Mbp>
- 2310011J03Rik: 2310011J03Rik<em1(IMPC)Mbp>/2310011J03Rik<em1(IMPC)Mbp>
- Tomm70a: Tomm70a<em1(IMPC)J>/Tomm70a<em1(IMPC)J>
- Aurka: Aurka<tm1b(EUCOMM)Hmgu>/Aurka<tm1b(EUCOMM)Hmgu>
- Mrpl39: Mrpl39<em1(IMPC)J>/Mrpl39<em1(IMPC)J>
- Celf1: Celf1<em1(IMPC)Bay>/Celf1<em1(IMPC)Bay>
- Acnat2: Acnat2<em1(IMPC)Hmgu>/Acnat2<em1(IMPC)Hmgu>
- Smarcc2: Smarcc2<em1(IMPC)J>/Smarcc2<em1(IMPC)J>
- Tfeb: Tfeb<tm1a(EUCOMM)Wtsi>/Tfeb<tm1a(EUCOMM)Wtsi>; Tfeb<tm1b(EUCOMM)Wtsi>/Tfeb<tm1b(EUCOMM)Wtsi>
- Polg2: Polg2<tm1a(EUCOMM)Wtsi>/Polg2<tm1a(EUCOMM)Wtsi>
- Zkscan17: Zkscan17<tm1b(EUCOMM)Wtsi>/Zkscan17<tm1b(EUCOMM)Wtsi>
- Ipo9: Ipo9<em1(IMPC)Bay>/Ipo9<em1(IMPC)Bay>
- Cpeb4 (cytoplasmic polyadenylation element binding protein 4): Cpeb4<tm1b(EUCOMM)Wtsi>/Cpeb4<tm1b(EUCOMM)Wtsi>
- Hspd1: Hspd1<em1(IMPC)J>/Hspd1<em1(IMPC)J>
- Ift52 (intraflagellar transport 52): Ift52<em1(IMPC)Bay>/Ift52<em1(IMPC)Bay>
- Kdm1a: Kdm1a<tm1(NCOM)Mfgc>/Kdm1a<tm1(NCOM)Mfgc>
- Rnf20: Rnf20<tm1.1(KOMP)Vlcg>/Rnf20<tm1.1(KOMP)Vlcg>
- Alg6: Alg6<em1(IMPC)Tcp>/Alg6<em1(IMPC)Tcp>
- Bend3: Bend3<tm1b(KOMP)Mbp>/Bend3<tm1b(KOMP)Mbp>
- Ccd: Ccd/Ccd
- Vcan: Vcan<em2(IMPC)Mbp>/Vcan<em2(IMPC)Mbp>
- Gna13: Gna13<tm1b(KOMP)Wtsi>/Gna13<tm1b(KOMP)Wtsi>
- Get4: Get4<em1(IMPC)Bay>/Get4<em1(IMPC)Bay>
- Bcl7a (B cell CLL/lymphoma 7A): Bcl7a<tm1b(EUCOMM)Wtsi>/Bcl7a<tm1b(EUCOMM)Wtsi>
- Nup133: Nup133<tm1b(EUCOMM)Wtsi>/Nup133<tm1b(EUCOMM)Wtsi>
- Tet1: Tet1<Gt(RRG140)Byg>/Tet1<Gt(RRG140)Byg> PMID:28504700
- Fbrs: Fbrs<em1(IMPC)J>/Fbrs<em1(IMPC)J>
- Slc7a6os: Slc7a6os<em1(IMPC)Bay>/Slc7a6os<em1(IMPC)Bay>
- Yap1: Yap1<tm1.2Dupa>/Yap1<tm1.2Dupa> PMID:20643348; Yap1<tm1b(KOMP)Mbp>/Yap1<tm1b(KOMP)Mbp>
- Ufsp2: Ufsp2<em1(IMPC)Mbp>/Ufsp2<em1(IMPC)Mbp>
